Relations of Homo sapiens RPS8 in curated interaction databases, through Pathway Commons (part 2 of 2)

RPS8 interacts with RBM42 (BioGRID) [PMID 35271311]; RBM5 (BioGRID) [PMID 26186194]; RBM8A (BioGRID) [PMID 35271311]; RBMX2 (BioGRID) [PMID 26186194]; RBX1 (BioGRID) [PMID 30349055]; RC3H1 (BioGRID) [PMID 26170170, 30209976]; RC3H2 (BioGRID) [PMID 30209976]; RCHY1 (BioGRID) [PMID 34091597]; RECQL4 (BioGRID) [PMID 29229926, 34921745]; REST (BioGRID) [PMID 27976729]; REXO4 (BioGRID) [PMID 33961781]; RIN3 (IntAct/BioGRID) [PMID 32552912]; RIOK1 (BioGRID) [PMID 21081503]; RIOK2 (BioGRID) [PMID 33961781]; RIOK3 (BioGRID) [PMID 35271311]; RNF113A (BioGRID) [PMID 35819319]; RNF2 (BioGRID) [PMID 24457600]; RNF4 (BioGRID) [PMID 29180619]; RPA1 (BioGRID) [PMID 24332808]; RPA2 (BioGRID) [PMID 24332808]; RPA3 (BioGRID) [PMID 24332808]; RPF2 (BioGRID) [PMID 26186194]; RPL10 (IntAct/BioGRID) [PMID 26344197, 26496610]; RPL10A (IntAct/BioGRID) [PMID 22939629, 25901680, 26344197, 29143818, 35271311]; RPL10L (IntAct/BioGRID) [PMID 22939629, 25901680, 26344197, 29143818].
RPS8 interacts with RPL11 (IntAct/BioGRID) [PMID 15047060, 22939629, 25901680, 26344197, 29143818, 35271311]; RPL12 (BioGRID) [PMID 22939629, 26344197]; RPL13 (IntAct/BioGRID) [PMID 22939629, 25901680, 26344197, 29143818, 33961781, 35271311]; RPL13A (IntAct/BioGRID) [PMID 25901680, 26184334, 26344197, 29143818]; RPL14 (IntAct/BioGRID) [PMID 22939629, 25901680, 26184334, 26186194, 26344197, 28514442 and 2 more]; RPL15 (IntAct/BioGRID) [PMID 22939629, 25901680, 26344197, 29143818]; RPL17 (IntAct/BioGRID) [PMID 22939629, 25901680, 26344197, 29143818, 33961781]; RPL18 (IntAct/BioGRID) [PMID 15047060, 22939629, 25901680, 26344197, 29143818]; RPL18A (IntAct/BioGRID) [PMID 22939629, 25901680, 26344197, 29143818]; RPL19 (IntAct/BioGRID) [PMID 22939629, 25901680, 26344197, 28514442, 29143818, 33961781 and 1 more]; RPL21 (IntAct/BioGRID) [PMID 22939629, 25901680, 26344197, 29143818]; RPL22 (IntAct/BioGRID) [PMID 15047060, 22939629, 25901680, 26344197, 29143818]; RPL23 (IntAct/BioGRID) [PMID 22939629, 25901680, 26344197, 29143818]; RPL23A (IntAct/BioGRID) [PMID 22939629, 25901680, 26344197, 29143818, 33961781]; RPL24 (IntAct/BioGRID) [PMID 22939629, 25901680, 26184334, 26344197, 29143818]; RPL26 (IntAct/BioGRID) [PMID 25901680, 26186194, 26344197, 28514442, 29143818, 33961781]; RPL26L1 (IntAct/BioGRID) [PMID 26186194, 26344197, 28514442, 33961781]; RPL27 (IntAct/BioGRID) [PMID 22939629, 25901680, 26344197, 29143818]; RPL27A (IntAct/BioGRID) [PMID 22939629, 25901680, 26344197, 29143818]; RPL28 (IntAct/BioGRID) [PMID 25901680, 28514442, 29143818]; RPL29 (IntAct) [PMID 25901680, 26184334, 29143818]; RPL3 (IntAct/BioGRID) [PMID 22939629, 25901680, 26344197, 29143818, 33961781]; RPL30 (IntAct/BioGRID) [PMID 22939629, 25901680, 26344197, 28514442, 29143818, 33961781]; RPL31 (IntAct/BioGRID) [PMID 22939629, 25901680, 26344197, 29143818, 33961781]; RPL32 (IntAct/BioGRID) [PMID 22939629, 25901680, 26344197, 29143818].
RPS8 interacts with RPL34 (IntAct/BioGRID) [PMID 25901680, 26344197, 29143818]; RPL35 (IntAct/BioGRID) [PMID 22939629, 25901680, 26344197, 29143818, 33961781]; RPL35A (IntAct/BioGRID) [PMID 25901680, 26344197, 29143818]; RPL36 (IntAct/BioGRID) [PMID 22939629, 25901680, 26344197, 29143818, 33961781]; RPL36A (IntAct) [PMID 25901680, 29143818]; RPL36AL (BioGRID) [PMID 33961781]; RPL37 (IntAct) [PMID 25901680, 29143818]; RPL37A (IntAct/BioGRID) [PMID 22939629, 25901680, 26344197, 28514442, 29143818, 33961781]; RPL38 (IntAct/BioGRID) [PMID 25901680, 26344197, 29143818]; RPL39 (IntAct) [PMID 25901680, 29143818]; RPL3L (BioGRID) [PMID 26344197]; RPL4 (IntAct/BioGRID) [PMID 22939629, 25901680, 26344197, 29143818, 35271311]; RPL41 (IntAct) [PMID 25901680, 29143818]; RPL5 (IntAct/BioGRID) [PMID 22939629, 25901680, 26344197, 29143818, 35271311]; RPL6 (IntAct/BioGRID) [PMID 22939629, 25901680, 26344197, 29143818]; RPL7 (IntAct/BioGRID) [PMID 15047060, 22939629, 25901680, 26184334, 26344197, 29143818]; RPL7A (IntAct/BioGRID) [PMID 15047060, 22939629, 25901680, 26344197, 29143818, 33961781]; RPL7L1 (BioGRID) [PMID 33961781]; RPL8 (IntAct/BioGRID) [PMID 22939629, 25901680, 26186194, 26344197, 28514442, 29143818]; RPL9 (IntAct/BioGRID) [PMID 22939629, 25901680, 26344197, 29143818]; RPL9P7 (IntAct/BioGRID) [PMID 22939629, 25901680, 26344197, 29143818]; RPL9P8 (IntAct/BioGRID) [PMID 22939629, 25901680, 26344197, 29143818]; RPLP0 (IntAct/BioGRID) [PMID 15047060, 22939629, 26344197, 33961781]; RPLP0P6 (BioGRID) [PMID 22939629]; RPLP1 (IntAct/BioGRID) [PMID 15047060, 22939629, 26344197].
RPS8 interacts with RPLP2 (BioGRID) [PMID 22939629, 26344197]; RPS10 (IntAct/BioGRID) [PMID 15047060, 22863883, 22939629, 25901680, 26344197, 29143818 and 1 more]; RPS11 (IntAct/BioGRID) [PMID 22939629, 25901680, 26344197, 29143818, 30021884, 35271311]; RPS12 (IntAct/BioGRID) [PMID 15047060, 22863883, 22939629, 26344197, 29143818]; RPS13 (IntAct/BioGRID) [PMID 15047060, 20951136, 22863883, 22939629, 25901680, 26184334 and 4 more]; RPS14 (IntAct/BioGRID) [PMID 22863883, 22939629, 25901680, 26344197, 29143818, 33961781]; RPS15 (IntAct/BioGRID) [PMID 25901680, 26344197, 29143818, 33961781]; RPS15A (IntAct/BioGRID) [PMID 22863883, 22939629, 25901680, 26344197, 29143818, 33961781]; RPS16 (IntAct/BioGRID) [PMID 22863883, 22939629, 25901680, 26344197, 29143818, 33961781 and 1 more]; RPS17 (IntAct/BioGRID) [PMID 22939629, 25901680, 29143818, 33961781]; RPS18 (IntAct/BioGRID) [PMID 15047060, 22863883, 25901680, 26344197, 29143818]; RPS19 (IntAct/BioGRID) [PMID 15047060, 20951136, 22863883, 22939629, 25901680, 26344197 and 2 more]; RPS2 (IntAct/BioGRID) [PMID 22863883, 22939629, 25901680, 26344197, 29143818, 33961781]; RPS20 (IntAct/BioGRID) [PMID 22863883, 22939629, 25901680, 26344197, 29143818]; RPS21 (IntAct/BioGRID) [PMID 22863883, 22939629, 25901680, 29143818]; RPS23 (IntAct/BioGRID) [PMID 22863883, 22939629, 25901680, 26344197, 29143818, 33961781]; RPS24 (IntAct/BioGRID) [PMID 15047060, 22863883, 22939629, 25901680, 29143818, 33961781]; RPS25 (IntAct/BioGRID) [PMID 22863883, 22939629, 25901680, 26344197, 29143818, 33961781]; RPS26 (IntAct/BioGRID) [PMID 22863883, 22939629, 25901680, 26344197, 29143818]; RPS26P11 (BioGRID) [PMID 33961781]; RPS27 (IntAct/BioGRID) [PMID 22863883, 25901680, 26344197, 29143818]; RPS27A (IntAct/BioGRID) [PMID 22939629, 25901680, 26344197, 29143818]; RPS27L (BioGRID) [PMID 22863883, 22939629]; RPS28 (IntAct/BioGRID) [PMID 22863883, 22939629, 25901680, 29143818, 33961781]; RPS29 (IntAct/BioGRID) [PMID 22863883, 22939629, 25901680, 29143818].
RPS8 interacts with RPS3 (IntAct/BioGRID) [PMID 22863883, 22939629, 25901680, 26184334, 26344197, 29143818 and 1 more]; RPS3A (IntAct/BioGRID) [PMID 15047060, 22863883, 22939629, 25901680, 26186194, 26344197 and 3 more]; RPS4X (IntAct/BioGRID) [PMID 6188845, 15047060, 22863883, 22939629, 25901680, 26184334 and 3 more]; RPS4Y1 (BioGRID) [PMID 33961781]; RPS4Y2 (BioGRID) [PMID 33961781]; RPS5 (IntAct/BioGRID) [PMID 22863883, 22939629, 25901680, 26344197, 29143818, 33961781]; RPS6 (IntAct/BioGRID) [PMID 22863883, 22939629, 25901680, 26344197, 29143818, 29568061 and 1 more]; RPS6KB2 (BioGRID) [PMID 25324306, 30320934]; RPS7 (IntAct/BioGRID) [PMID 15047060, 22863883, 22939629, 25901680, 26344197, 29143818]; RPS9 (IntAct/BioGRID) [PMID 15047060, 22863883, 22939629, 25901680, 26344197, 29143818 and 1 more]; RPSA (IntAct/BioGRID) [PMID 15047060, 22863883, 22939629, 25901680, 26344197, 29143818 and 1 more]; RPSA2 (BioGRID) [PMID 33961781]; RRP1 (BioGRID) [PMID 33961781]; RRP12 (BioGRID) [PMID 33961781]; RRP1B (IntAct/BioGRID) [PMID 20926688, 33961781]; RRP8 (IntAct/BioGRID) [PMID 28514442]; RRS1 (IntAct/BioGRID) [PMID 28514442, 33961781]; RSBN1 (BioGRID) [PMID 33961781]; RSL1D1 (BioGRID) [PMID 33961781]; RSL24D1 (BioGRID) [PMID 33961781]; RUFY1 (BioGRID) [PMID 36282215]; SART3 (IntAct/BioGRID) [PMID 28514442, 33961781]; SDAD1 (BioGRID) [PMID 33961781]; SEC61B (BioGRID) [PMID 35271311]; SENP3 (IntAct/BioGRID) [PMID 18259216].
RPS8 interacts with SERPINA5 (IntAct) [PMID 24388360]; SF3B1 (IntAct/BioGRID) [PMID 26186194, 28514442]; SF3B2 (BioGRID) [PMID 26186194, 33961781]; SFN (BioGRID) [PMID 17361185]; SIRPA (BioGRID) [PMID 19299420]; SIRT7 (BioGRID) [PMID 33961781]; SLC25A5 (BioGRID) [PMID 22939629]; SMURF1 (BioGRID) [PMID 23184937]; SNAI1 (BioGRID) [PMID 29331416]; SNIP1 (BioGRID) [PMID 30404004]; SNRNP70 (BioGRID) [PMID 29802200]; SNU13 (BioGRID) [PMID 22939629]; SPATS2 (BioGRID) [PMID 33961781]; SPATS2L (BioGRID) [PMID 33961781]; SPOP (BioGRID) [PMID 32905556]; SPRTN (BioGRID) [PMID 33567341]; SREK1 (BioGRID) [PMID 33961781]; SRP14 (BioGRID) [PMID 35271311]; SRP19 (BioGRID) [PMID 35271311]; SRP68 (BioGRID) [PMID 35271311]; SRP72 (BioGRID) [PMID 35271311]; SRP9 (BioGRID) [PMID 35271311]; SRPK2 (BioGRID) [PMID 33961781]; SRRM2 (IntAct) [PMID 26184334]; SRSF5 (BioGRID) [PMID 33961781].
RPS8 interacts with SSB (BioGRID) [PMID 35271311]; SSR3 (IntAct/BioGRID) [PMID 30021884]; SSRP1 (IntAct) [PMID 15047060]; STAM2 (IntAct) [PMID 31585087]; STAT1 (IntAct) [PMID 31585087]; STAU1 (IntAct/BioGRID) [PMID 15303970, 23125841, 33961781]; STAU2 (BioGRID) [PMID 33961781]; STIP1 (BioGRID) [PMID 33239621]; SURF6 (BioGRID) [PMID 26186194, 33961781]; TBK1 (IntAct) [PMID 14743216]; TERF1 (BioGRID) [PMID 20811636]; TERF2 (BioGRID) [PMID 20811636]; TFB1M (BioGRID) [PMID 33961781]; TFCP2 (BioGRID) [PMID 31501420]; TGFB1 (BioGRID) [PMID 27684187]; TIPARP (BioGRID) [PMID 35439318]; TMEM147 (BioGRID) [PMID 35271311]; TMPO (BioGRID) [PMID 28902428]; TNF (BioGRID) [PMID 27545878]; TNIP2 (BioGRID) [PMID 27609421]; TNPO1 (IntAct) [PMID 15047060]; TNS3 (IntAct) [PMID 31585087]; TOP2A (BioGRID) [PMID 35271311]; TP53 (BioGRID) [PMID 23443559, 31152661, 32807901]; TPT1 (IntAct/BioGRID) [PMID 27607350, 35271311].
RPS8 interacts with TRIM25 (BioGRID) [PMID 29117863]; TRIM28 (BioGRID) [PMID 29955894]; TRIM31 (BioGRID) [PMID 34650049]; TRIM37 (BioGRID) [PMID 32908313, 33194618]; TRIM67 (BioGRID) [PMID 36215168]; TRIP4 (BioGRID) [PMID 27684187]; TSR1 (BioGRID) [PMID 22863883, 33961781, 35271311]; TUBA1A (IntAct) [PMID 15047060]; TUBB (IntAct) [PMID 15047060]; TUBG1 (BioGRID) [PMID 23443559]; TUBGCP3 (BioGRID) [PMID 23443559]; TUBGCP4 (BioGRID) [PMID 23443559]; TUFM (BioGRID) [PMID 22939629]; U2SURP (BioGRID) [PMID 26186194]; UBA52 (IntAct/BioGRID) [PMID 25901680, 26344197, 29143818]; UBB (IntAct/BioGRID) [PMID 15047060, 26344197]; UBC (BioGRID) [PMID 16196087, 26344197]; UBE2M (BioGRID) [PMID 28581483]; UBL4A (BioGRID) [PMID 23246001]; UFL1 (BioGRID) [PMID 32807901]; UTP14A (BioGRID) [PMID 33961781]; UTP15 (BioGRID) [PMID 22939629]; UTP23 (BioGRID) [PMID 33961781]; UTP3 (BioGRID) [PMID 33961781]; VCAM1 (IntAct/BioGRID) [PMID 19738201, 22623428].
RPS8 interacts with VCP (BioGRID) [PMID 23443559, 35562734]; VDAC1 (IntAct) [PMID 15047060]; VDAC2 (IntAct) [PMID 15047060]; VDAC3 (IntAct) [PMID 15047060]; VIM (IntAct) [PMID 15047060]; VIRMA (BioGRID) [PMID 29507755]; VRK1 (BioGRID) [PMID 28927264]; WDR26 (BioGRID) [PMID 22863883]; WDR5 (BioGRID) [PMID 33022573]; WEE2-AS1 (BioGRID) [PMID 36123327]; WWP2 (BioGRID) [PMID 31048545]; XPO1 (BioGRID) [PMID 26673895]; YAP1 (BioGRID) [PMID 25796446, 31501420]; YBX1 (IntAct/BioGRID) [PMID 15047060, 22118625, 33961781]; YWHAE (IntAct/BioGRID) [PMID 20462248, 26184334]; YWHAZ (BioGRID) [PMID 29530978]; ZBTB1 (BioGRID) [PMID 24657165]; ZBTB18 (IntAct) [PMID 35800763]; ZBTB24 (IntAct/BioGRID) [PMID 28514442, 33961781]; ZBTB47 (BioGRID) [PMID 33961781]; ZBTB7A (BioGRID) [PMID 26446488]; ZC3H18 (IntAct/BioGRID) [PMID 29298432]; ZC3H8 (IntAct/BioGRID) [PMID 26186194, 28514442]; ZC3HAV1 (IntAct/BioGRID) [PMID 28514442, 33961781]; ZCCHC17 (BioGRID) [PMID 35271311].
RPS8 interacts with ZCRB1 (BioGRID) [PMID 33961781]; ZEB1 (BioGRID) [PMID 34462429]; ZFP91 (BioGRID) [PMID 33961781]; ZFR (BioGRID) [PMID 33961781]; ZMYND19 (BioGRID) [PMID 16039987]; ZNF346 (BioGRID) [PMID 33961781]; ZNF48 (BioGRID) [PMID 33961781]; ZNF512 (BioGRID) [PMID 33961781]; ZNF574 (BioGRID) [PMID 33961781]; ZNF579 (BioGRID) [PMID 33961781]; ZNF653 (BioGRID) [PMID 33961781]; ZNF668 (BioGRID) [PMID 26186194, 33961781]; ZNF768 (BioGRID) [PMID 33961781]; ZNF771 (BioGRID) [PMID 33961781]; ZRANB1 (BioGRID) [PMID 35944360]; ZSCAN25 (IntAct/BioGRID) [PMID 26186194, 28514442, 33961781].
RPS8 is in a complex with ACTA2 (CORUM) [PMID 12777385]; ACTG2 (CORUM) [PMID 12777385]; BRIX1 (CORUM) [PMID 12777385]; DDX21 (CORUM) [PMID 12777385]; DHX9 (CORUM) [PMID 12777385]; EBNA1BP2 (CORUM) [PMID 12777385]; EEF1A1 (CORUM) [PMID 12777385]; EEF2 (CORUM) [PMID 12777385]; FAU (IntAct/CORUM) [PMID 14681386, 14681455, 15883184, 25901680, 30075139]; FBL (CORUM) [PMID 12777385]; GNL3 (CORUM) [PMID 12777385]; H1-10 (CORUM) [PMID 12777385]; H1-3 (CORUM) [PMID 12777385]; H2BC14 (CORUM) [PMID 12777385]; HNRNPA1 (CORUM) [PMID 12777385]; HNRNPM (CORUM) [PMID 12777385]; HNRNPU (CORUM) [PMID 12777385]; IGF2BP1 (CORUM) [PMID 12777385]; ILF2 (CORUM) [PMID 12777385]; ILF3 (CORUM) [PMID 12777385]; LUC7L2 (CORUM) [PMID 12777385]; LYAR (CORUM) [PMID 12777385]; MYBBP1A (CORUM) [PMID 12777385]; NAP1L1 (CORUM) [PMID 12777385]; NCL (CORUM) [PMID 12777385].
RPS8 is in a complex with NOLC1 (CORUM) [PMID 12777385]; NOP56 (CORUM) [PMID 12777385]; NOP58 (CORUM) [PMID 12777385]; NPM1 (CORUM) [PMID 12777385]; PWP1 (CORUM) [PMID 12777385]; RACK1 (IntAct) [PMID 14681455, 25901680, 30075139]; RBM28 (CORUM) [PMID 12777385]; RNA18S5 (IntAct) [PMID 14681455, 25901680, 30075139]; RPL10 (CORUM) [PMID 12777385, 14681386]; RPL10A (CORUM) [PMID 12777385, 14681386]; RPL11 (CORUM) [PMID 12777385, 14681386]; RPL12 (CORUM) [PMID 12777385, 14681386]; RPL13 (CORUM) [PMID 12777385, 14681386]; RPL13A (CORUM) [PMID 12777385, 14681386]; RPL14 (CORUM) [PMID 12777385, 14681386]; RPL15 (CORUM) [PMID 12777385, 14681386]; RPL17 (CORUM) [PMID 12777385, 14681386]; RPL18 (CORUM) [PMID 12777385, 14681386]; RPL18A (CORUM) [PMID 12777385, 14681386]; RPL19 (CORUM) [PMID 12777385, 14681386]; RPL21 (CORUM) [PMID 12777385, 14681386]; RPL22 (CORUM) [PMID 12777385, 14681386]; RPL23 (CORUM) [PMID 12777385, 14681386]; RPL23A (CORUM) [PMID 12777385, 14681386]; RPL24 (CORUM) [PMID 12777385, 14681386].
RPS8 is in a complex with RPL26 (CORUM) [PMID 12777385, 14681386]; RPL27 (CORUM) [PMID 12777385, 14681386]; RPL27A (CORUM) [PMID 12777385, 14681386]; RPL28 (CORUM) [PMID 12777385, 14681386]; RPL29 (CORUM) [PMID 12777385, 14681386]; RPL3 (CORUM) [PMID 12777385, 14681386]; RPL30 (CORUM) [PMID 12777385, 14681386]; RPL31 (CORUM) [PMID 12777385, 14681386]; RPL32 (CORUM) [PMID 12777385, 14681386]; RPL34 (CORUM) [PMID 14681386]; RPL35 (CORUM) [PMID 12777385, 14681386]; RPL35A (CORUM) [PMID 12777385, 14681386]; RPL36 (CORUM) [PMID 12777385, 14681386]; RPL36A (CORUM) [PMID 12777385, 14681386]; RPL37 (CORUM) [PMID 14681386]; RPL37A (CORUM) [PMID 12777385, 14681386]; RPL38 (CORUM) [PMID 14681386]; RPL39 (CORUM) [PMID 12777385, 14681386]; RPL4 (CORUM) [PMID 12777385, 14681386]; RPL41 (CORUM) [PMID 14681386]; RPL5 (CORUM) [PMID 12777385, 14681386]; RPL6 (CORUM) [PMID 12777385, 14681386]; RPL7 (CORUM) [PMID 12777385, 14681386]; RPL7A (CORUM) [PMID 12777385, 14681386]; RPL8 (CORUM) [PMID 12777385, 14681386].
RPS8 is in a complex with RPL9 (CORUM) [PMID 12777385, 14681386]; RPL9P7 (CORUM) [PMID 12777385, 14681386]; RPL9P8 (CORUM) [PMID 12777385, 14681386]; RPLP0 (CORUM) [PMID 12777385, 14681386]; RPLP1 (CORUM) [PMID 12777385, 14681386]; RPLP2 (CORUM) [PMID 12777385, 14681386]; RPS10 (IntAct/CORUM) [PMID 14681386, 14681455, 15883184, 25901680, 30075139]; RPS11 (IntAct/CORUM) [PMID 12777385, 14681386, 14681455, 15883184, 25901680, 30075139]; RPS12 (IntAct/CORUM) [PMID 12777385, 14681386, 14681455, 15883184, 25901680, 30075139]; RPS13 (IntAct/CORUM) [PMID 12777385, 14681386, 14681455, 15883184, 25901680, 30075139]; RPS14 (IntAct/CORUM) [PMID 12777385, 14681386, 14681455, 15883184, 25901680, 30075139]; RPS15 (IntAct/CORUM) [PMID 12777385, 14681386, 14681455, 15883184, 25901680, 30075139]; RPS15A (IntAct/CORUM) [PMID 12777385, 14681386, 14681455, 15883184, 25901680, 30075139]; RPS16 (IntAct/CORUM) [PMID 12777385, 14681386, 14681455, 15883184, 25901680, 30075139]; RPS17 (IntAct/CORUM) [PMID 12777385, 14681386, 14681455, 15883184, 25901680, 30075139]; RPS18 (IntAct/CORUM) [PMID 12777385, 14681386, 14681455, 15883184, 25901680, 30075139]; RPS19 (IntAct/CORUM) [PMID 14681386, 14681455, 15883184, 25901680, 30075139]; RPS2 (IntAct/CORUM) [PMID 12777385, 14681386, 14681455, 15883184, 25901680, 30075139]; RPS20 (IntAct/CORUM) [PMID 14681386, 14681455, 15883184, 25901680, 30075139]; RPS21 (IntAct/CORUM) [PMID 14681386, 14681455, 15883184, 25901680, 30075139]; RPS23 (IntAct/CORUM) [PMID 12777385, 14681386, 14681455, 15883184, 25901680, 30075139]; RPS24 (IntAct/CORUM) [PMID 12777385, 14681386, 14681455, 15883184, 25901680, 30075139]; RPS25 (IntAct/CORUM) [PMID 14681386, 14681455, 15883184, 25901680, 30075139]; RPS26 (IntAct/CORUM) [PMID 14681386, 14681455, 15883184, 25901680, 30075139]; RPS27 (CORUM) [PMID 14681386].
RPS8 is in a complex with RPS27A (IntAct/CORUM) [PMID 14681386, 14681455, 15883184, 25901680, 30075139]; RPS28 (IntAct/CORUM) [PMID 14681386, 14681455, 15883184, 25901680, 30075139]; RPS29 (IntAct/CORUM) [PMID 12777385, 14681386, 14681455, 15883184, 25901680, 30075139]; RPS3 (IntAct/CORUM) [PMID 14681386, 14681455, 15883184, 25901680, 30075139]; RPS3A (IntAct/CORUM) [PMID 12777385, 14681386, 14681455, 15883184, 25901680, 30075139]; RPS4X (CORUM) [PMID 14681386, 15883184]; RPS4Y1 (CORUM) [PMID 14681386]; RPS5 (IntAct/CORUM) [PMID 14681386, 14681455, 15883184, 25901680, 30075139]; RPS6 (IntAct/CORUM) [PMID 12777385, 14681386, 14681455, 15883184, 25901680, 30075139]; RPS7 (IntAct/CORUM) [PMID 12777385, 14681386, 14681455, 15883184, 25901680, 30075139]; RPS9 (IntAct/CORUM) [PMID 12777385, 14681386, 14681455, 15883184, 25901680, 30075139]; RPSA (IntAct/CORUM) [PMID 14681386, 14681455, 15883184, 25901680, 30075139]; RSL1D1 (CORUM) [PMID 12777385]; SCYL2 (CORUM) [PMID 12777385]; SLC25A5 (CORUM) [PMID 12777385]; SNU13 (CORUM) [PMID 12777385]; SRP14 (CORUM) [PMID 12777385]; SRPK1 (CORUM) [PMID 12777385]; TCOF1 (CORUM) [PMID 12777385]; TOP1 (CORUM) [PMID 12777385]; TUBA1A (CORUM) [PMID 12777385]; TUBB1 (CORUM) [PMID 12777385]; TUFM (CORUM) [PMID 12777385]; U2AF1 (CORUM) [PMID 12777385]; U2AF2 (CORUM) [PMID 12777385].
RPS8 is in a complex with UBA52 (CORUM) [PMID 14681386]; YBX1 (CORUM) [PMID 12777385].